Gene set: GOBP_BRANCHING_MORPHOGENESIS_OF_A_NERVE
Species: Homo sapiens
Database: MSigDB 2026.2.Hs, GO biological process
Description: branching morphogenesis of a nerve
Exact source: GO:0048755

Members (8):
SHOX2, MAP3K13, EPHA7, BCL11A, FGFR2, RTN4, DRD2, LRRK2
